positive regulation of cell proliferation by VEGF-activated platelet derived growth factor receptor signaling pathway
Mus musculus, Gene Ontology annotations

The series of molecular signals initiated by vascular endothelial growth factor (VEGF) binding to a platelet-derived growth factor receptor (PDGFR) on the surface of a cell, which activates or increases the frequency, rate or extent of cell proliferation.

Identifier: GO:0038091
Synonyms: positive regulation of cell proliferation by VEGF-activated platelet derived growth factor receptor signalling pathway; positive regulation of cell proliferation by VEGF/PDGFR signaling pathway
Parent terms: is a positive regulation of cell population proliferation; is a VEGF-activated platelet-derived growth factor receptor signaling pathway
Aspect: biological process
Evidence codes: IEA electronic annotation; ISO sequence orthology; ISS sequence or structural similarity

Genes annotated directly (3):
- Pdgfra (platelet derived growth factor receptor, alpha polypeptide): involved in, ISS; IEA; ISO
- Pdgfrb (platelet derived growth factor receptor, beta polypeptide): involved in, ISS; IEA; ISO
- Vegfa (vascular endothelial growth factor A): involved in, ISS; IEA; ISO
